# negative regulation of tissue remodeling

Organism: Homo sapiens
Source: miEAA, miRPathDB GO Biological process mature

microRNAs (2):
hsa-miR-146a-5p hsa-miR-27a-5p
